Organism: Caenorhabditis elegans
Source: Alliance of Genome Resources disease annotations
Evidence codes: IEA electronic annotation

Associated genes (3):
- pdfr-1 (Calcitonin receptor-like protein 1): implicated via orthology, IEA based on Calcr (Rno)
- rpl-30 (Large ribosomal subunit protein eL30): implicated via orthology, IEA based on RPL30 (Hsa)
- tol-1 (TIR domain-containing protein): marker via orthology, IEA based on Tlr4 (Rno)

Further genes annotated to more specific terms (2):
trf-1, sta-1

Disease: herpes simplex
A viral infectious disease that results in formation of lesions, located in mouth, located in face, located in genitalia, or located in hands, has material basis in Human herpesvirus 1 (Simplexvirus humanalpha1) or 2 (Simplexvirus humanalpha2), which are transmitted by direct contact with an active lesion or body fluid of an infected person.
Identifier: DOID:8566
Synonyms: Herpesvirus hominis disease
Parent terms: is a Viral Skin Diseases; is a Herpesviridae Infections
Child terms with annotated genes: genital herpes (1); Herpes Simplex Encephalitis (1)
